# isocitrate dehydrogenase (NAD+) activity

Organism: Aspergillus nidulans FGSC A4
Source: Gene Ontology annotations
Aspect: molecular function
Evidence codes: IBA biological aspect of ancestor; IEA electronic annotation

Catalysis of the reaction: isocitrate + NAD+ = 2-oxoglutarate + CO2 + NADH.

Genes annotated directly (2):
- ANIA_01003 (isocitrate dehydrogenase (NAD(+)) IDH2): enables, IBA; IEA | contributes to, IEA
- ANIA_05790 (isocitrate dehydrogenase (NAD(+)) subunit 1): enables, IBA; IEA

Identifier: GO:0004449
Synonyms: isocitrate dehydrogenase (NAD) activity; isocitrate:NAD+ oxidoreductase (decarboxylating); NAD dependent isocitrate dehydrogenase activity; NAD isocitrate dehydrogenase activity; NAD isocitric dehydrogenase activity; NAD-linked isocitrate dehydrogenase activity
Parent terms: is a isocitrate dehydrogenase [NAD(P)+] activity
